Gene set: BL4505 (SMARCAD1)
Species: Homo sapiens
Database: Harmonizome dataset NURSA Protein Complexes
Set type: protein complex
Association: protein-protein complex associations by identification of protein in complex recovered using IP-MS
Measurement: protein complex by immuno-precipitation followed by mass spectrometry

Genes (168):
ELL2, NUMA1, ARHGAP45, NFRKB, TRIP13, RUVBL2, CHD4, NIPBL, HSPB1, CDK9, KPNA2, HCFC1, ATAD5, PRDM10, MAGED2, EIF4A1, RPL7A, SMARCA4, INTS5, INTS4, SMARCA5, MTA2, RBM39, MKI67, HSPA9,
INTS3, HNRNPUL2, RFC2, PHF3, TUBB, MSH2, HNRNPA1, RBM28, SF3B3, DNMT1, MRGBP, CKAP5, VPS52, CDC42EP4, NPAT, EIF4G1, VIM, HNRNPM, SAMD1, RPLP0, GATAD2A, HSPA1B, CLASP2, KPNB1, GON4L,
WDR48, SMARCAD1, TASOR2, CHD8, TCP1, DDX3X, ELF2, MATR3, RANBP2, ACTL6A, HNRNPR, TARDBP, HNRNPD, DDI2, RACGAP1, ZBTB21, HSPA5, INTS1, TP53BP1, PPP2CB, KDM1A, ARHGAP17, POLDIP3, SEPTIN7, CHTOP,
REPS1, NDRG1, TRIM28, CAPRIN1, CLTC, LMNA, SEPTIN9, INTS7, CLASP1, POGZ, MAP7, ZMYM6, RIF1, SPTAN1, FKBP15, ERCC4, TUBA1C, DIAPH3, TUBB3, CNOT3, EMSY, HSPA4, SCYL2, ZMYND8, RPS3,
EIF4A2, RFC5, CHAMP1, DDX17, HSPA8, TOP2A, EEF1A1, DDX21, RFX5, MINK1, ZNF687, HIP1R, SPAG5, WNK1, MAP2K2, RANGAP1, TBC1D15, SMARCC2, TUBB2B, TUBB4B, UBE2O, NPM1, RPL11, SETD1A, DSP,
H1-2, H2AC25, GTF2I, SLX4, KIF11, NONO, DMAP1, GET4, RFC4, DYNC1H1, PCBP3, AIP, ARID2, PUF60, G3BP1, HSP90AB1, DNAJA1, KIF14, FLNA, DDX5, RFC3, G3BP2, CBX3, ACTG1, HNRNPU,
EP400, PRRC2A, REPS2, AHCTF1, NUP153, CCT6A, CNOT2, CEP170, HSPA1L, SEPTIN2, ADNP, PCBP1, CHD7, TPR, RPL12, CBX1, KDM4A, RUVBL1
